Organism: Homo sapiens
Source: Probes & Drugs

Targets (10):
- AMPC: biochemical pActivity 6.15
- KDM4E (lysine demethylase 4E): biochemical pActivity 4.45
- MAPT (microtubule associated protein tau): biochemical pActivity 5.2
- ALDH1A1 (aldehyde dehydrogenase 1 family member A1): biochemical pActivity 4.5
- MEN1 (menin 1): biochemical pActivity 5.2
- ALB (albumin): biochemical pActivity 4.93
- HPGD (15-hydroxyprostaglandin dehydrogenase): biochemical pActivity 4.5
- CFTR (CF transmembrane conductance regulator): cellular pActivity 5.8
- KMT2A (lysine methyltransferase 2A): biochemical pActivity 5.2
- LMNA (lamin A/C): biochemical pActivity 5.5

Compound: Corr4a
